GOMF_TRNA_PSEUDOURIDINE_SYNTHASE_ACTIVITY
Mus musculus, MSigDB 2026.2.Mm, GO molecular function

tRNA pseudouridine synthase activity

Exact source: GO:0106029

Members (10):
Trub2, Pusl1, Pus1, Rpusd1, Trub1, Rpusd2, Pus7, Pus10, Rpusd4, Pus3
